GO term: peptidyl-proline 3-dioxygenase activity
Species: Rattus norvegicus
Database: Gene Ontology annotations
Description: Catalysis of the reaction: peptidyl L-proline + 2-oxoglutarate + O2 = peptidyl trans-3-hydroxy-L-proline + succinate + CO2.
Identifier: GO:0031544
Parent terms: is a peptidyl-proline dioxygenase activity
Child terms with annotated genes: procollagen-proline 3-dioxygenase activity (4)
Aspect: molecular function
Evidence codes: ISO sequence orthology

Genes annotated directly (1):
- Ogfod1 (2-oxoglutarate and iron-dependent oxygenase domain containing 1): enables, ISO

Further genes annotated to more specific terms (4):
- Gpr162 (G protein-coupled receptor 162)
- P3h1 (prolyl 3-hydroxylase 1)
- P3h2 (prolyl 3-hydroxylase 2)
- P3h3 (prolyl 3-hydroxylase 3)
